Organism: Mus musculus
Source: MSigDB 2026.2.Mm, GO molecular function

Members (19):
Atat1, Gm4952, Nat8, Nat8f2, Glyat, Nat8f1, Nags, Nat8f3, Nat8f7, Nat8l, Ep300, Kat2b, Baat, Gcat, Esco2, Glyatl3, Nat8f5, Nat8f4, Keg1

Gene set: GOMF_AMINO_ACID_ACYLTRANSFERASE_ACTIVITY
amino acid acyltransferase activity
Exact source: GO:0140379
